normal nucleotide-excision repair during cellular response to UV
Schizosaccharomyces pombe, PomBase single-locus phenotype annotations

A cellular process phenotype observed in the vegetative growth phase of the life cycle in which nucleotide-excision repair is normal (i.e. indistinguishable from wild type) during a cellular response to ultraviolet light. Nucleotide-excision repair is a DNA repair process in which a small region of the strand surrounding the damage is removed as an oligonucleotide, and the resulting small gap is filled in by the sequential action of DNA polymerase and DNA ligase.

Identifier: FYPO:0003174
Synonyms: normal NER during cellular response to UV; normal nucleotide-excision repair during cellular response to ultraviolet light; normal nucleotide-excision repair during cellular response to UV during vegetative growth
Parent terms: is a normal cellular process during vegetative growth

Genes whose perturbation gives this phenotype (1):
- rad17 (RFC-like checkpoint protein Rad17): rad17delta (deletion, Substance quantification) PMID:8846774
